Term: Miller-Dieker lissencephaly syndrome
Species: Homo sapiens
Database: DISEASES (Jensen lab), knowledge channel; confidence from 1 to 5
Description: A syndrome characterized by classical lissencephaly and distinct facial features and has material basis in submicroscopic deletions of 17p13.3, including the LIS1 gene.
Identifier: DOID:0060469
Synonyms: chromosome 17p13.3 deletion syndrome; MDCR; MDLS; MDS; MDS chromosome 17p13.3 deletion syndrome; Miller-Dieker lissencephaly
Parent terms: is a lissencephaly; is a autosomal dominant disease; is a chromosomal deletion syndrome

Genes annotated directly (3):
- CRK (CRK proto-oncogene, adaptor protein): confidence 5, MedlinePlus
- PAFAH1B1 (platelet activating factor acetylhydrolase 1b regulatory subunit 1): confidence 5, MedlinePlus
- YWHAE (tyrosine 3-monooxygenase/tryptophan 5-monooxygenase activation protein epsilon): confidence 5, MedlinePlus
